# NONHSAG044174

Organism: Homo sapiens
Source: miEAA, NPInter mature

microRNAs (4):
hsa-miR-141-3p, hsa-miR-200a-5p, hsa-miR-200b-5p, hsa-miR-429
